Organism: Caenorhabditis elegans
Source: WormEnrichr library GO Molecular Function AutoRIF Predicted zscore
Set type: genes predicted for the term from their co-expression with genes already linked to it

Genes (200):
acy-1, aex-3, agr-1, ags-3, alr-1, apl-1, arrd-4, B0198.3, bam-2, bug-1, C02B10.3, C03H5.6, C05E11.3, C14A11.2, C16H3.3, C29H12.6, C35E7.2, C35E7.4, cah-6, cam-1, cbp-1, ccb-1, cdka-1, ceh-20, ceh-58,
ceh-6, cest-19, cfi-1, ckr-2, clip-1, cls-3, cmk-1, cpna-5, ctbp-1, daf-1, daf-19, daf-3, daf-5, ddr-1, ddr-2, dgk-1, dgk-3, DH11.5, dip-2, dlg-1, dmd-6, dop-5, dpy-21, dsh-1, dyn-1,
egl-2, egl-27, egl-30, exc-7, F07A5.4, F10E7.9, F26F12.3, F28E10.1, F33G12.6, F47G4.4, F52G3.1, F54C8.6, F54E4.3, F57A8.1, flcn-1, fmil-1, frm-3, frm-7, ftt-2, gar-2, gbb-1, gid-2, glc-3, gogo-1, gpa-7,
gpb-1, grk-1, H01G02.3, H10E21.5, hda-4, hlh-30, hpk-1, hst-3.2, inx-1, jac-1, jip-1, jmjd-3.1, jnk-1, K05F1.6, K09F5.6, K10C3.4, kal-1, klc-2, ldb-1, let-526, lgc-39, lin-59, lrch-1, M02E1.1, M03C11.1,
mab-20, madd-2, magi-1, mapk-15, max-1, mbk-2, mfsd-6, mig-10, miz-1, ncx-3, ndrr-2, nhl-3, nhr-1, nhr-4, nlr-1, nrsn-1, nrx-1, nssp-70, nsy-1, olrn-1, pac-1, pag-3, pde-3, pkc-1, plx-2,
pros-1, ptl-1, ptp-1, ptp-3, ptr-5, qui-1, R04E5.8, rab-3, rbf-1, rgs-1, rgs-6, rig-1, rig-3, sad-1, sax-3, scd-1, sdn-1, set-19, sipa-1, slo-1, sma-9, smp-1, sol-1, spc-1, sup-12,
sup-37, syd-1, syd-2, syd-9, syg-1, syg-2, T14B1.1, T28D6.4, tmem-184, toca-1, toe-4, tol-1, trp-2, ttx-1, ttyh-1, twk-2, ubc-17, unc-1, unc-10, unc-103, unc-108, unc-2, unc-34, unc-41, unc-44,
unc-51, unc-53, unc-7, unc-70, unc-73, unc-79, unc-9, vab-15, vab-3, W03G11.4, W05H12.1, W06H8.6, Y43F8C.3, Y54G2A.26, Y64G10A.7, Y67A10A.7, Y67D8C.9, Y73F8A.5, Y97E10AR.1, Y97E10C.1, zag-1, zfh-2, zfp-1, ZK265.7, ZK287.1

Gene set: Ras GTPase binding (GO:0017016)
